EXTL3-AS1
Homo sapiens, Enrichr library lncHUB lncRNA Co-Expression

Set type: genes whose expression correlates most with the named gene across public RNA-seq samples
Resource: https://amp.pharm.mssm.edu/lnchub/

Genes (100):
- NPIPA5 (nuclear pore complex interacting protein family member A5)
- ZNF783 (zinc finger protein 783)
- PCDHGC4 (protocadherin gamma subfamily C, 4)
- HMBOX1 (homeobox containing 1)
- CCNL2 (cyclin L2)
- SUGP2 (SURP and G-patch domain containing 2)
- ZNF177 (zinc finger protein 177)
- LUC7L (LUC7 like)
- ZSCAN30 (zinc finger and SCAN domain containing 30)
- PCDHGC5 (protocadherin gamma subfamily C, 5)
- PCDHGA1 (protocadherin gamma subfamily A, 1)
- NPIPA2 (nuclear pore complex interacting protein family member A2)
- GDI1 (GDP dissociation inhibitor 1)
- APBB3 (amyloid beta precursor protein binding family B member 3)
- ARHGAP33 (Rho GTPase activating protein 33)
- PAXBP1 (PAX3 and PAX7 binding protein 1)
- ZNF471 (zinc finger protein 471)
- PNISR (PNN interacting serine and arginine rich protein)
- GPR173 (G protein-coupled receptor 173)
- SUPT7L (SPT7 like, STAGA complex subunit gamma)
- ATAT1 (alpha tubulin acetyltransferase 1)
- ANO8 (anoctamin 8)
- NLGN2 (neuroligin 2)
- EFHC1 (EF-hand domain containing 1)
- SH2B1 (SH2B adaptor protein 1)
- ZNF559-ZNF177 (ZNF559-ZNF177 readthrough)
- PCDHGA7 (protocadherin gamma subfamily A, 7)
- RABL2A (RAB, member of RAS oncogene family like 2A)
- PCDHGA4 (protocadherin gamma subfamily A, 4)
- NRBP2 (nuclear receptor binding protein 2)
- NPIPB7 (nuclear pore complex interacting protein family member B7)
- RBM6 (RNA binding motif protein 6)
- KAT2A (lysine acetyltransferase 2A)
- NPIPA8 (nuclear pore complex interacting protein family member A8)
- PCDHGA8 (protocadherin gamma subfamily A, 8)
- ZNF621 (zinc finger protein 621)
- SLC25A27 (solute carrier family 25 member 27)
- CLHC1 (clathrin heavy chain linker domain containing 1)
- ZNF862 (zinc finger protein 862)
- NPIPA9 (nuclear pore complex interacting protein family member A9)
- NPIPA7 (nuclear pore complex interacting protein family member A7)
- KCTD13 (potassium channel tetramerization domain containing 13)
- PCDHGA9 (protocadherin gamma subfamily A, 9)
- TUBG2 (tubulin gamma 2)
- TNRC6A (trinucleotide repeat containing adaptor 6A)
- ZNF23 (zinc finger protein 23)
- LUC7L3 (LUC7 like 3 pre-mRNA splicing factor)
- WDR27 (WD repeat domain 27)
- CDKL3 (cyclin dependent kinase like 3)
- PCDHGB5 (protocadherin gamma subfamily B, 5)
- ZNF785 (zinc finger protein 785)
- ACAP3 (ArfGAP with coiled-coil, ankyrin repeat and PH domains 3)
- CENATAC (centrosomal AT-AC splicing factor)
- NPIPA1 (nuclear pore complex interacting protein family member A1)
- TRIM52 (tripartite motif containing 52)
- PWWP3A (PWWP domain containing 3A, DNA repair factor)
- PCDHGB1 (protocadherin gamma subfamily B, 1)
- MZF1 (myeloid zinc finger 1)
- TAF1C (TATA-box binding protein associated factor, RNA polymerase I subunit C)
- MATCAP1 (microtubule associated tyrosine carboxypeptidase 1)
- PCDHGB3 (protocadherin gamma subfamily B, 3)
- PLA2G6 (phospholipase A2 group VI)
- ZNF337 (zinc finger protein 337)
- PCDHGA6 (protocadherin gamma subfamily A, 6)
- PCDHGA11 (protocadherin gamma subfamily A, 11)
- TIGD1 (tigger transposable element derived 1)
- ICA1L (islet cell autoantigen 1 like)
- ZNF692 (zinc finger protein 692)
- WDR73 (WD repeat domain 73)
- C2orf92 (chromosome 2 open reading frame 92)
- AGAP6 (ArfGAP with GTPase domain, ankyrin repeat and PH domain 6)
- PCDHGB2 (protocadherin gamma subfamily B, 2)
- VN1R1 (vomeronasal 1 receptor 1)
- CATSPER2 (cation channel sperm associated 2)
- PCDHGB4 (protocadherin gamma subfamily B, 4)
- RBM5 (RNA binding motif protein 5)
- TTLL3 (tubulin tyrosine ligase like 3)
- SRGAP3 (SLIT-ROBO Rho GTPase activating protein 3)
- PCDHGA12 (protocadherin gamma subfamily A, 12)
- TMEM175 (transmembrane protein 175)
- ZNF334 (zinc finger protein 334)
- PCDHGA3 (protocadherin gamma subfamily A, 3)
- L3MBTL1 (L3MBTL histone methyl-lysine binding protein 1)
- DMTF1 (cyclin D binding myb like transcription factor 1)
- STK36 (serine/threonine kinase 36)
- ZNF596 (zinc finger protein 596)
- PCDHGA5 (protocadherin gamma subfamily A, 5)
- NPIPA3 (nuclear pore complex interacting protein family member A3)
- FZD3 (frizzled class receptor 3)
- PCDHGB6 (protocadherin gamma subfamily B, 6)
- SYNGAP1 (synaptic Ras GTPase activating protein 1)
- TIA1 (TIA1 cytotoxic granule associated RNA binding protein)
- PCDHGA10 (protocadherin gamma subfamily A, 10)
- PCDHGA2 (protocadherin gamma subfamily A, 2)
- ZNF84 (zinc finger protein 84)
- ZNF789 (zinc finger protein 789)
- BRD8 (bromodomain containing 8)
- GARIN1A (golgi associated RAB2 interactor 1A)
- SMARCD3 (SWI/SNF related BAF chromatin remodeling complex subunit D3)
- PCDHGB7 (protocadherin gamma subfamily B, 7)
